TLC domain containing
Homo sapiens, HGNC gene groups

The TLC domain is also known as the TRAM/LAG1/CLN8 homology domain (IPR006634).  InterPro describes the domain and family members as follows:   TLC is a protein domain with at least 5 transmembrane alpha-helices. Lag1p and Lac1p [yeast proteins] are essential for acyl-CoA-dependent ceramide synthesis [PMID: 11694577], TRAM1 is a subunit of the translocon and the CLN8 gene is mutated in Northern epilepsy syndrome. Proteins containing this domain may possess multiple functions such as lipid trafficking, metabolism, or sensing. Trh homologues [e.g. the CERS class homeobox class family in humans] possess additional homeobox domains [PMID: 9872981]. References: PMID:12151215.

Identifier: HGNC group 1374
Child terms with annotated genes: CERS class homeoboxes (CERS) (5)

Members (10):
TRAM2, TLCD4, TLCD2, TLCD5, TRAM1, TRAM1L1, CLN8, TLCD3A, TLCD1, TLCD3B

Further genes annotated to more specific terms (5):
- CERS3 (ceramide synthase 3)
- CERS2 (ceramide synthase 2)
- CERS4 (ceramide synthase 4)
- CERS6 (ceramide synthase 6)
- CERS5 (ceramide synthase 5)
